GO term: xylosylprotein 4-beta-galactosyltransferase activity
Species: Gallus gallus
Database: Gene Ontology annotations
Description: Catalysis of the reaction: UDP-galactose + O-beta-D-xylosylprotein = UDP + 4-beta-D-galactosyl-O-beta-D-xylosylprotein.
Identifier: GO:0046525
Synonyms: UDP-galactose:xylose galactosyltransferase activity
Parent terms: is a UDP-galactosyltransferase activity; is a catalytic activity, acting on a glycoprotein
Aspect: molecular function
Evidence codes: IBA biological aspect of ancestor; IEA electronic annotation

Genes annotated directly (1):
- B4GALT7 (beta-1,4-galactosyltransferase 7): enables, IEA; IBA
